Animal Hepatitis
Mus musculus, Rat Genome Database disease ontology annotations

INFLAMMATION of the LIVER in non-human animals.

Identifier: DOID:9000722
Synonyms: animal hepatitides
Parent terms: is a hepatitis; is a Animal Diseases
Child terms with annotated genes: Animal Viral Hepatitis (2)
Evidence codes: EXP inferred from experiment; IDA direct assay; IEP expression pattern; IMP mutant phenotype; ISO sequence orthology

Genes annotated directly (16):
- Slco1b2 (solute carrier organic anion transporter family, member 1b2): ISO PMID:12127424
- Tff3 (trefoil factor 3, intestinal): ISO from CTD PMID:18559427
- Cps1 (carbamoyl-phosphate synthetase 1): ISO PMID:8821709
- Lcn2 (lipocalin 2): ISO from CTD PMID:18559427
- Cxcl2 (C-X-C motif chemokine ligand 2): ISO PMID:18642776
- Ccl2 (C-C motif chemokine ligand 2): treatment, IMP PMID:27980102
- Met (met proto-oncogene, receptor tyrosine kinase): ISO PMID:8781331
- Icam1 (intercellular adhesion molecule 1): treatment, IEP PMID:21695461
- Cxcl1 (C-X-C motif chemokine ligand 1): ISO PMID:18642776
- Cp (ceruloplasmin): ISO PMID:19526092
- Ubd (ubiquitin D): ISO from CTD PMID:18559427
- Vip (vasoactive intestinal polypeptide): IDA PMID:19222997
- Cyp4a14 (cytochrome P450, family 4, subfamily a, polypeptide 14): EXP from CTD PMID:18559427
- Ccr1 (C-C motif chemokine receptor 1): IDA PMID:15368307
- Otc (ornithine transcarbamylase): ISO PMID:8821709
- H19 (H19, imprinted maternally expressed transcript): ISO from CTD PMID:18559427

Further genes annotated to more specific terms (2):
- Cd40 (CD40 antigen)
- Rnasel (ribonuclease L (2', 5'-oligoisoadenylate synthetase-dependent))
